Disease: Breast Cancer, Familial
Species: Homo sapiens
Database: DisGeNET, all sources
UMLS: C0346153
Class: Neoplastic Process

Score 0.3 or more (30):
PALB2 XRCC2 RAD51D ATM BRCA1 BRCA2 CHEK2 BARD1 NBN RAD50 SLX4 CHEK1 MLH1 MRE11 MUTYH RAD51C RECQL CDH1 MSH6 MSH2 PPM1D MCPH1 EPCAM SLC67A1 PIK3CA
PMS2 RAD54L RINT1 GEN1 KLLN

Score 0.1 to 0.3 (3):
- RAD51 (RAD51 recombinase)
- RET (ret proto-oncogene)
- TP53 (tumor protein p53)

Score below 0.1, mostly text-mined (150):
ERBB2, BRIP1, ESR1, PTEN, BRCA3, PARP1, FANCM, COL11A2, XRCC1, ARL11, GADD45A, HSD17B2, IGF1, MDM2, PHB1, STK11, TSG101, RASSF1, NLRP2, BACH1, BLM, CD44, CYP1A1, CYP17A1, FANCD2,
FGFR2, GSTP1, HSD17B1, MGMT, PRL, TCF7L2, VEGFA, WRN, AKAP13, MLXIP, MYLIP, UIMC1, RTEL1, FANCI, EMSY, MTUS1, MARCHF8, ANGPT1, ANGPT2, APC, AR, ATR, CCND1, BUB1B, VPS51,
CASP8, CASP10, CAV1, CCND2, CDKN2A, CENPE, RCC1, COMT, CTNNB1, CYP2D6, CYP19A1, EGFR, EP300, ERCC4, FANCA, FANCB, FHIT, FOXC1, SFN, GSTM1, GSTT1, HIF1A, HMGA1, TLX1, HRAS,
HTC2, IGFBP3, CXCL10, JAK2, KRAS, LSS, MDM4, KMT2A, MSH3, MSR1, MTHFR, MYC, NFKB1, PER1, ABCB1, POLH, PTPRG, RAD51B, SAFB, SOAT1, SULT1A1, TEK, TGFBR1, TM7SF2, TPD52,
TTK, UCHL1, XRCC3, BRAP, LMO4, PER2, CLDN1, EXO1, PDLIM7, NHERF1, RECQL5, SAFB2, LHFPL6, POLQ, PPARGC1A, TOPBP1, WIF1, AKAP10, MAST1, RHOBTB2, DICER1, AATF, FOXD3, FOXP1, HPGDS,
TOX3, BABAM1, BRD7, KLK14, CT55, FANCL, TEX15, SH3RF1, BCORL1, CLSPN, ARHGEF28, PIF1, ABRAXAS1, KRT88P, PPARGC1B, MIR17, MIR21, MIR27A, MIR30C1, MIR30C2, MIR17HG, MIR499A, CD24, MIR1179, PSC
